ZNF454 (zinc finger protein 454)
Homo sapiens, ChEA3 tissue library, skin

Content: genes co-expressed with the factor in samples of this tissue

Co-expressed genes (300):
CTA-246H3.8, AC115283.1, SLC31A1P1, RP4-591B8.2, RP4-725G10.4, GCKR, RP11-59O2.1, VPS37D, TOMM20P4, AC093166.3, ALG1L14P, PHB1P5, DNAJC8P1, KCNMB3P1, USP9YP14, RPL23AP93, SERP2, KRT18P61, LYSMD4, BP-2168N6.1, SMARCE1P4, OR10A5, RP11-486O13.5, CCDC197, PHB1P6,
BANF1P4, RP11-52I18.1, RP11-289I10.2, RP11-295P22.4, AC079767.3, GYG1P2, RPL7P26, TNXA, RP3-403A15.1, RP11-530I17.2, AC092664.1, SH3RF3, MISO1, NPHS1, NFS1, IMPG1, NR1I3, CYCSP51, USP9YP21, RPS15AP10, TMPRSS11BNL, UBBP5, GAREM2, RP3-432I18.1, SHROOM2P1,
RP11-155G14.5, RP11-713H12.1, SUB1P4, IGFLR1, PSMD7, FAM221B, SNRPFP2, APBA1, AC092642.1, MTND1P9, SNX7, ZNF568, SPDYE18, PIP4K2A, MTCO1P19, EFHB, CDH12P4, RP5-1099D15.1, RP11-364P2.2, CH17-39B16.5, ROM1, HMGB3P27, RP11-174E22.2, TULP3, TTC39C,
RPL29P19, RPL35AP23, TIMP1, RASGEF1A, RP11-144L1.8, CFL1P3, DPYSL2, SLC30A4, RP4-603I14.3, GDF5-AS1, AC005019.2, RP11-136I13.2, RP5-1077B9.5, RP9, GOLGA5P1, TBC1D27P, RP11-217O12.1, ADAM1B, RP11-205M3.1, TMEM216, HOXA10-HOXA9, RP11-169K16.8, RP11-331F4.4, TCEAL7, PSG11,
TMEM35B, LRRC27, GUSBP6, RP11-1378G18.1, RP11-333A23.2, TMUB2, RP11-927P21.5, NPM1P35, RP11-463M14.1, RP4-717I23.2, NEK2P2, RP11-297B17.2, CCDC28B, NR0B1, NUP54, AAMDC, STMP1, SGCE, KCNE2, FAM114A1, HNRNPA1P61, RP11-480I12.2, DERL2, ARSG, PHYHD1,
RP11-38G5.3, IFT20, OR7M1P, CSRP2, RP11-383G6.4, MDS2, MTCO1P3, RP11-545M17.2, KB-1683C8.1, GOLGA6L7, SPAG8, SIGLEC11, SHISAL2B, RPS6P20, GOLGA6L10, RPL21P32, MBL1P, RP11-58E21.1, SLC67A2, MTCO1P14, IL23R, CTB-167G5.6, EI24P2, RP11-505K9.4, UPF3B,
RP11-190C22.1, CTD-2503O16.1, RP11-209M4.1, EEF1GP5, UBE2D4, TMSB4XP4, AC110926.4, CTC-512J14.5, FAF2P1, RP11-307N16.6, CRYBB2, SEC14L4, NUCLEOLINP1, RSPH10B2, EEF1GP1, EFL1, ARL3, OSTC, NCAPGP1, LDHBP2, RP11-359E7.3, SLC12A3, KCNMB3, PTPRVP, SLC36A3,
LINC03042, HERPUD1, NPC1L1, CYP3A43, C1orf167, IZUMO1, TBL1XR1, SETD6, CTA-242H14.1, ANKS1B, SIM1, MTND2P23, MTCO1P53, CNTLN, WFDC8, RP11-302I18.1, AC015849.14, MTCO1P25, CTB-63M22.1, LUM, PODNL1, PBX1, LY6G5C, SLC22A11, AC005281.1,
PSMD12P1, BCL2L15, VAMP5, FCRL2, ATP5F1EP2, AC019109.1, DAND5, TLCD5, MEIS1, PRSS40A, NAALADL2, RP5-967N21.7, RPL5P8, ZNF518B, PHACTR2, MAST1, CHRNB4, RPS2P48, RP11-94D20.1, ARL13A, CTD-2554C21.1, RP11-1348G14.1, CFAP299, NDN, RP11-111F16.2,
GAPDHP72, ATP1A4, TBL1X, POLN, CYP51A1P2, RP11-686D22.6, FAHD2CP, RP11-114F3.2, PRDX3P3, LLPH, CTD-2651B20.4, CTTN, RP11-19N8.2, Z97634.3, HAUS1, CYP20A1, SLC25A5P7, VENTX, MOB3A, RP11-125H8.1, AL049794.1, ARHGDIG, PON2, ORC3, AC009967.3,
KLF14, SLAMF6, PPP1R3G, CDH18, TMIGD2, SH2D6, STX2, TPTE2P2, RARS1P1, CLDN24, RAC1P4, SPCS2P4, GUSBP4, RP11-349N19.2, NAP1L6P, RPL7P48, AC007881.4, ZIM3, SUMO2P16, MLLT3, AC087650.1, SNTG1, GSTT4, TSG101, DMBT1L1,
EEF1A1P28, AC016582.2, CAGE1, AKR1A1, MTCO3P21, HSPA9P1, AC093616.4, ART5, ZCCHC17, GP2, LRRC36, AQP6, EEF1B2P4, MYOZ3, KCNN1, NUDT11, GLRA1, SDHD, ATP1B4, RBFA, MARCKSL1P2, RP11-139K1.2, SH3BGRL, RP11-229P13.2, RPL23P2
